Organism: Mus musculus
Source: Mouse Genome Informatics, Mammalian Phenotype annotations of single-gene genotypes

Genes whose perturbation gives this phenotype (19):
- Crebbp (CREB binding protein): Crebbp<tm2Pkb>/Crebbp<tm2Pkb> PMID:26730956
- Fgfr2 (fibroblast growth factor receptor 2): Fgfr2<tm2.3Dsn>/Fgfr2<+> PMID:11274405
- Bmp5 (bone morphogenetic protein 5): Bmp5<se>/Bmp5<se> PMID:7710253
- Tbx1 (T-box 1): Tbx1<tm1.1Dsr>/Tbx1<tm1.1Dsr> PMID:25209980
- Hoxc8 (homeobox C8): Hoxc8<tm1Phb>/Hoxc8<tm1Phb> PMID:1348969
- Smarcad1 (SNF2 related chromatin remodeling ATPase with DExD box 1): Smarcad1<tm1Gos>/Smarcad1<tm1Gos> PMID:10415348
- Irf6 (interferon regulatory factor 6): Irf6<Gt(OST398253)Lex>/Irf6<Gt(OST398253)Lex> PMID:17041601
- Sh3pxd2a (SH3 and PX domains 2A): Sh3pxd2a<Gt(OST445753)Lex>/Sh3pxd2a<Gt(OST445753)Lex> PMID:25259869
- Sema3a (sema domain, immunoglobulin domain (Ig), short basic domain, secreted, (semaphorin) 3A): Sema3a<tm1Mcf>/Sema3a<tm1Mcf> PMID:8849723
- Tapt1 (transmembrane anterior posterior transformation 1): Tapt1<L5Jcs1>/Tapt1<L5Jcs1> PMID:17151244
- Nxn (nucleoredoxin): Nxn<tm1Hmik>/Nxn<tm1Hmik> PMID:20970343
- Gpc3 (glypican 3): Gpc3<tm1Snd>/Y PMID:10964473; Gpc3<tm1Snd>/Gpc3<+> PMID:10964473; Gpc3<Gt(Ex136)Byg>/Y PMID:10964473; 1 more
- hpmd: hpmd/hpmd PMID:11818962
- Dvl3 (dishevelled segment polarity protein 3): Dvl3<tm1Awb>/Dvl3<tm1Awb> PMID:19008950
- Bmp4 (bone morphogenetic protein 4): Bmp4<tm1.1Jlch>/Bmp4<tm2Blh> PMID:16624858
- Chuk (conserved helix-loop-helix ubiquitous kinase): Chuk<tm1Mka>/Chuk<tm1Mka> PMID:10195896
- Col27a1 (collagen, type XXVII, alpha 1): Col27a1<tm1.2Rpbh>/Col27a1<tm1.2Rpbh> PMID:22206015
- Dppa4 (developmental pluripotency associated 4): Dppa4<tm1.1Hjf>/Dppa4<tm1.1Hjf> PMID:19332562
- Dh (dominant hemimelia): Dh/Dh<+> PMID:8689588

Phenotype: split xiphoid process
the appearance of an abnormal division of the caudal tip of the sternum
Identifier: MP:0004678
Synonyms: bifid xiphoid process
Parent terms: is a abnormal xiphoid process morphology
